# MMR HSR1 GTP bd

Organism: Homo sapiens
Source: Enrichr library Pfam InterPro Domains
Set type: genes whose proteins contain a domain or belong to a family
Resource: ftp://ftp.ebi.ac.uk/pub/databases/interpro/

Genes (17):
DRG1 DRG2 ERAL1 GNL1 GNL2 GNL3 GNL3L GTPBP10 GTPBP3 GTPBP6 GTPBP8 IPR002917 LSG1 MTG1 MTG2 NOA1 OLA1
